Disease: Drug-Induced Acute Liver Injury
Species: Homo sapiens
Database: DisGeNET, all sources
UMLS: C3658290
Class: Disease or Syndrome

Score 0.3 or more (404):
CA3, ABCB1, NAT2, ACTB, ACTN4, ADAM8, AGT, AHR, ALB, ALDH9A1, ALDOB, AMBP, ANXA2, ANXA6, APOA1, APOE, APOH, ARG1, ARNT, BAX, BDH1, BDKRB2, BLVRB, BTD, SERPING1,
C3, CANX, CAT, SERPINA6, CDC25B, CDS1, CHRM3, CKB, CLU, ABCC2, COL3A1, CP, CPS1, CRP, CSF3, CTNNB1, CTSE, CYP1A2, CYP2A6, CYP2B6, CYP2C19, CYP2C9, CYP2E1, CYP3A4, CYP8B1,
DBT, DDB1, GADD45A, DHFR, DLAT, DSC2, E2F1, ECHS1, EIF4EBP2, CELA1, ENO1, EPHX1, ERN1, F3, ACSL1, FASN, FGA, FLT1, FMO3, NR5A2, GC, GDI1, GCLC, GCLM, GOT1,
GPD1, GRK4, GPT, CXCL1, GSN, GSR, GSTA4, GSTM1, GSTM2, GSTM3, GSTM4, GSTP1, GSTT1, HADHA, CFH, HLA-A, HLA-B, HLA-DQB1, HLA-DRB1, HMGB1, HMOX1, HPD, HPX, HRH2, HSPA5,
IFNA2, IFNG, IGF1, IL1A, IL1B, IL4, IL6, IL11, IL17A, IL18, CXCL10, IRAK1, ITPR1, JUND, KNG1, KRT8, KRT18, LBP, LCN2, LGALS3, FADS1, LTF, MAT1A, DNAJB9, MDH1,
ME1, MAP3K5, MMP2, MMP9, ABCC1, MST1, MST1R, MTHFR, NDUFS3, NFE2L2, NME2, NOTCH1, PNP, OGDH, P4HB, PAH, PC, PCOLCE, PCYT1A, PDK4, PGM1, PLAT, PLG, PLS3, POLG,
POLR2G, PON1, PPARA, MED1, PRKCD, PRKDC, PTGS2, PYGL, PZP, RASA1, RBP1, S100A11, CCL2, SHC1, SLPI, SOD1, SOD2, SOD3, SORD, SORL1, SPP1, SRP72, SULT1E1, SULT2B1, SUOX,
TALDO1, TBXA2R, TF, NR2F2, TGFBR1, TLR5, TNF, CCT3, TTR, COL14A1, VEGFA, VIM, VWF, TUBA1A, IL1R2, REEP5, USP5, ACOX3, TAGLN2, NR0B2, PEX11A, GGH, NR1I2, WASL, SELENBP1,
F2RL3, RGN, AIFM1, FCMR, LRAT, NREP, ADIPOQ, SLC22A8, FADS2, GSTO1, ATG5, GDA, EDEM1, PUM1, PAN2, XYLB, NR1I3, NR1H4, ABI1, NR1H3, ACTR3, AASS, BPNT1, TUBB4B, CAP1,
PDLIM5, PNRC1, IMMT, RIPK3, PARK7, CCT5, GANAB, BRD4, PANX1, HACL1, SLC13A4, HAVCR1, EIF2AK1, ERLEC1, CFAP20, NOX4, IL22, TMED7, LAP3, HAO2, ATP6V1D, DHRS7, SPIN2A, UGT1A9, OCIAD1,
TMEM38B, ECHDC1, DNAJC12, MCCC1, COQ9, SENP2, TCTN1, UBA5, UNC93B1, MAP1LC3B, SESN2, SLC10A7, TMEM164, TMEM117, DGAT2, ATOH8, CADPS2, SNX18, RDH13, SGF29, SLC25A29, MTPN, CCDC80, NFXL1, ALDH1L2,
PPTC7, ZDHHC23, PTF1A, H19, MALAT1, MIRLET7B, MIRLET7C, MIRLET7D, MIRLET7G, MIRLET7I, MIR100, MIR107, MIR10A, MIR10B, MIR1-1, MIR122, MIR125B1, MIR125B2, MIR130A, MIR130B, MIR132, MIR141, MIR142, MIR143, MIR148A,
MIR149, MIR150, MIR152, MIR17, MIR18A, MIR181C, MIR188, MIR191, MIR192, MIR193A, MIR194-1, MIR19A, MIR200C, MIR21, MIR210, MIR217, MIR218-1, MIR22, MIR221, MIR222, MIR23A, MIR23B, MIR27B, MIR29B2, MIR29C,
MIR301A, MIR30A, MIR30B, MIR320A, MIR34A, MIR34C, MIR93, MIR99A, SULT1C3, MIR328, MIR335, MIR337, MIR338, MIR342, MIR345, MIR367, MIR361, MIR378A, MIR423, MIR362, MIR452, MIR410, MIR193B, MIR497, MIR499A,
MIR503, MIR505, MIR483, MIR484, MIR455, MIR33B, MIR421, MIR532, MIR574, MIR589, MIR592, MIR625, MIR627, MIR629, MIR651, MIR660, CCR2, MIR766, MIR744, MIR877, MIR885, MIR1468, MIR1246, MIR1247, MIR1249,
MIR1307, MIR1306, MIR1285-1, MIR1291, MIR1260A, MIR1304, MIR1290, MIR1303, MIR764, MIR378C, MIR1260B, MIR3615, MIR4448, MIR4507, MIR151B, MIR4516, MIR378I, MIR3591, MIR4492, MIR1343, MIR5588, MIR5196, MIR6815, MIR6852, MIR7704,
MIR4433B, MIR7977, MIR1273H, MIR6741

Score 0.1 to 0.3 (8):
- LTB4R (leukotriene B4 receptor)
- CYP2A7 (cytochrome P450 family 2 subfamily A member 7)
- FTL (ferritin light chain)
- HBA2 (hemoglobin subunit alpha 2)
- HPRT1 (hypoxanthine phosphoribosyltransferase 1)
- KITLG (KIT ligand)
- OAS1 (2'-5'-oligoadenylate synthetase 1)
- OR51E2 (olfactory receptor family 51 subfamily E member 2)

Score below 0.1, mostly text-mined (1):
- CES2 (carboxylesterase 2)
